Organism: Homo sapiens
Source: miEAA, miRWalk Organs mature

microRNAs (4):
hsa-miR-141-3p, hsa-miR-210-3p, hsa-miR-21-5p, hsa-miR-375-3p

microRNA set: Hippocampus
